# adult hypophosphatasia

Organism: Drosophila melanogaster
Source: Alliance of Genome Resources disease annotations
Evidence codes: IEA electronic annotation

A hypophosphatasia that has material basis in a heterozygous or compound heterozygous mutation of the ALPL gene on chromosome 1p36.12.

Associated genes (12):
- Alp4 (Alkaline phosphatase 4): implicated via orthology, IEA based on Alpl (Mmu)
- Alp7 (Alkaline phosphatase 7): implicated via orthology, IEA based on ALPL (Hsa), Alpl (Mmu)
- Alp6 (Alkaline phosphatase 6): implicated via orthology, IEA based on ALPL (Hsa), Alpl (Mmu)
- Alp10 (Alkaline phosphatase 10): implicated via orthology, IEA based on ALPL (Hsa), Alpl (Mmu)
- Alp8 (Alkaline phosphatase 8): implicated via orthology, IEA based on ALPL (Hsa), Alpl (Mmu)
- Alp2 (Alkaline phosphatase 2): implicated via orthology, IEA based on ALPL (Hsa), Alpl (Mmu)
- phu (phurba tashi): implicated via orthology, IEA based on ALPL (Hsa), Alpl (Mmu)
- Alp12 (Alkaline phosphatase 12): implicated via orthology, IEA based on ALPL (Hsa), Alpl (Mmu)
- Alp5 (Alkaline phosphatase 5): implicated via orthology, IEA based on ALPL (Hsa), Alpl (Mmu)
- Alp1 (Alkaline phosphatase 1): implicated via orthology, IEA based on ALPL (Hsa), Alpl (Mmu)
- Alp11 (Alkaline phosphatase 11): implicated via orthology, IEA based on ALPL (Hsa), Alpl (Mmu)
- Alp9 (Alkaline phosphatase 9): implicated via orthology, IEA based on ALPL (Hsa), Alpl (Mmu)

Identifier: DOID:0110913
Synonyms: mild hypophosphatasia
Parent terms: is a hypophosphatasia
